PAX5 (paired box 5)
Homo sapiens, ChEA3 tissue library, endocrine glands

Content: genes co-expressed with the factor in samples of this tissue

Co-expressed genes (300):
PLD5, EEF1A1P31, ESRRB, CYP2C19, MYOG, HMGN1P14, STK31, B3GAT2, DDX4, UBTFL11, DPPA3, MOGAT3, TCL1B, HNF4A, KLRK1, RP11-462B18.1, RNF122, SPATA4, DAW1, RP11-43P5.1, LMOD3, RP11-680E19.1, SLC2A4, ST8SIA1, RASGEF1B,
LYPD4, DIS3L, MAEL, RBFOX3, MARCHF6, CNKSR2, FZD7, RPS6KA6, GRIN2A, MYADML, RP1-34L19.1, PCDHGA10, AC000367.1, RP13-492C18.2, WIPF3, NOG, GMFB, TCL1A, SP110, KCNJ15, RNF168, APOOL, NCALD, RP3-499B10.3, SINHCAFP3,
PRRG3, SLC3A1, HS3ST3B1, MLLT3, SLC25A48, BTN3A2, RP11-113I24.1, PDCD4, RP11-324H7.1, CD300E, CDX1, CPEB1, ITPRIPL1, BMPR1B, FGF23, USP8, LRRC4C, SPIB, KAT7, SCYL3, STK33P1, AIPL1, MAST4, ARHGEF26, BUB1B,
VAV1, KNL1, RPGRIP1, KCNJ2, RBM20, HEPACAM, TEX11, SENP7, CFAP251, ZNF302, RPL23AP15, UBE2N, TTC17, GPR35, GPR83, RP13-93L13.2, BACH2, KCNH6, RPL12P13, DNAJB5P1, GPR85, EFNA5, SMIM31, AC073055.2, BUB1,
SEPTIN12, SLC7A3, VRK3, CHMP4B, FGF8, PHACTR1, CELF4, FAM124A, RP11-111M22.2, BTBD7P1, GANC, DNAJC28, IL5RA, RP11-312J18.5, HIF3A, RIGI, MTND4P6, TAT, SCGB2A2, MACC1, KHDC3L, AL353898.1, EYA1, RPSAP48, VENTX,
BUB3P1, OTC, NOX4, TNFSF13B, TRIM71, AC006509.7, NTNG1, GYPE, ZNF688, GRM3, TPM4P1, ANKRD55, MIXL1, ZNG1E, LUZP4, FCRL1, ZBTB8A, GJD2, RP11-44M6.3, GFOD1, RP11-290O12.1, LIPH, GDPGP1, GTF2H2C, H2AC1,
CLDN11, ARHGAP42P5, PLEKHA3, DNAH3, RBM22P2, NPM1P39, HS3ST1, ANKRD18CP, INCA1, TUBB8, PDGFA, RP11-484L7.1, RP11-38O23.4, RP11-82H13.2, ARID5B, RHEBL1, PRAME, NPM1P25, C10orf67, AURKB, RP11-617J18.1, RRN3P3, COL19A1, RP11-270C12.3, MAFF,
LPIN3, BPNT1, RP11-29O13.1, CHST5, CACNA1A, DEPDC4, AC005086.2, SLITRK2, NPFF, ZNF26, NMUR1, GRIN3B, ADAMTS4, LLNLF-187D8.1, PKD2L2, SUSD5, FILIP1, CARMIL1, KSR2, FOXP1, LPAR4, ZMYND10, CEP250, RP11-694O4.1, FAM162B,
ZNF395, RP11-257K9.8, AK9, ATAD3C, RP11-473P24.2, AKAP5, KLF17, GPM6A, AC008686.1, CPAP, HTATSF1P1, LYRM1, CCNDBP1, GBP1P1, FTH1P20, RBM46, RAD52, GPM6B, DPP6, CDH19, RAD54L2, ZNF732, TFAP2C, SCN11A, BNIP3P28,
RHOXF2B, TMPRSS12, ZIC1, NR6A1, TPH1, AC091493.1, KCNJ3, LPAR3, ANKRD1, APOBEC3G, MS4A10, VSX2, THRB, DNAAF6, IL1RAPL1, PRCP, IL10, USP9YP3, DGKA, GRIN2B, DDX43, RP11-64B16.2, SRGAP1, CNOT6L, MARCKSL1P2,
SYT14, CD47, NPAP1, AC007040.11, CCDC170, ANKS1B, CCR6, SP100, LIN52, PPM1K, ATP8B3, SPINK9, CEP41, MTHFD2P1, CYP27C1, MORC2, SOHLH2, C3orf70, DLX6, PKP2, TTC39C, OSBPL6, PLAG1, DPEP3, DNAH12,
LIN28A, SLC25A45, PDIA3P1, CCDC28A-AS1, GTF2IP13, TADA2A, MSX1, ATP5F1EP2, RP11-354K4.1, LAMB4, TTPAL, TAF12, AXL, MYO15A, CDIN1, LCMT2, RP11-217O12.1, RAB12, NKX3-1, SENP2, EML6, NFATC2IP, SLITRK5, CEP43, RP11-93O17.2
